Disease: Denys-Drash syndrome
Species: Homo sapiens
Database: Orphanet rare diseases and associated genes
Description: A rare genetic, syndromic glomerular disorder characterized by the association of nephropathy presenting as persistent proteinuria or overt nephrotic syndrome, Wilms tumor and genitourinary structural defects. In addition, disorders of testicular development are common in subjects with 46,XY karyotype.
Identifier: ORPHA:220
Parent terms: is a Syndrome with 46,XY difference of sex development; is a Disorder with multisystemic involvement and glomerulopathy; is a Polymalformative genetic syndrome with increased risk of developing cancer; is a Syndrome with difference of sex development of gynecological interest

Associated genes (1):
- WT1 (WT1 transcription factor): disease-causing germline mutation(s), PMID:1655284
